Organism: Homo sapiens
Source: ChEA3 tissue library, innate immunity
Content: genes co-expressed with the factor in samples of this tissue

Co-expressed genes (300):
RAB12, TRIM36, CPEB2, RAB3GAP1, UBE2E1, BIRC2, CPNE8, AIDA, CLIC4, ARMCX1, CSRNP2, NAB1, SPAG9, TNFAIP1, RAPGEF2, CCSER2, UBL3, SMARCA5, RBMXL1, MTMR9, PPP4R2, UBTD2, CDC42EP4, PALS1, TIPRL,
FMR1, USP42, ZHX2, BMPR2, SESTD1, RASSF8, CCNJ, ZBTB5, FJX1, TLK2, CSRP2, CCDC117, PPP2CB, RPS6KC1, DENND5A, SAMD4A, PANX1, LIG4, SEMA3A, FZD6, ARL5B, KBTBD2, FOXO3, C22orf23, FSD1L,
TMEM63B, DUSP16, CDK17, MAP4K5, SPAG1, FRS2, IFIT5, NCK2, GNE, NAA30, PIK3CA, TSTD2, GRB10, RDX, IFIH1, ELOVL7, LRRC3, PELI1, TENT4A, AMOTL2, ACVR1B, HDX, HSPA13, BLZF1, WASL,
FKTN, B4GALT5, MIER3, TAB3, NIPA1, TDRD7, GPBP1, RNF19B, GLIS3, B4GALT4, IBTK, OPTN, CGGBP1, EPC2, CTNNB1, STX12, CMPK2, TRAF1, LONRF1, MAML2, CAMSAP2, HERC6, CALM1, GOLGA4, ZBTB10,
BAALC, PRDM8, CTTNBP2NL, MAP4K4, MED13, ADM, TIA1, RIGI, RAB5A, NEDD1, HIVEP2, GPR132, AZIN1, KHDRBS3, TXNDC16, MAMLD1, CSNK1G1, PPP2R2A, CD274, ATP2C1, MMAA, GCH1, LSS, GNB4, TTC33,
KAT2B, ACOD1, FXYD6, MASTL, FNDC11, ZDHHC9, IFI44, CCDC82, NBN, FAM177A1, ABTB2, ZNF654, SNN, TP53BP2, MAPK8, NRAS, ZNRF2, XRN1, RNF11, TPBG, SAV1, CCZ1, SMAD4, FERMT2, SLAMF7,
IFIT3, SPATA13, RP2, NCOA7, BRWD3, IL7, KRAS, IL27, HELZ2, ARL13B, ZCCHC14, ITGB8, RAB21, TCF7L1, MARCKS, DLL1, LRP12, RAB22A, PARP14, SLK, RBM7, EIF2AK2, GFPT2, TNFAIP3, FHIP2A,
UNC5C, FBXL3, TP53INP2, PDGFRL, PLSCR4, IL10, AK4, HERC5, PI4K2B, CH17-472G23.4, RNF19A, PFKFB3, LRFN5, KPNA4, ZFP28, ERBIN, RIMOC1, TMEM237, UBE2H, SPATS2L, DDX60, CD40, SLCO3A1, ABHD17C, CKB,
GTF2A1, SEMA3C, ZNFX1, IL1R1, ZBTB41, OSR2, DUSP8, OASL, TANC1, EXT1, TJP2, KDM7A, N4BP1, PTX3, VAV2, SMURF1, BTG3, TOP1, NXN, DOCK1, ARFGAP3, HESX1, IL15RA, TRIM5, HYCC1,
NOCT, FAM76B, IL1RAP, SLC6A8, VIM, BTBD10, XIAP, NFKB1, TMEM217, PHLDB1, HCAR2, DHX58, PPP1R15B, BPGM, CTNNA1, NECTIN3, DMTF1, SOCS1, MIA3, RNF146, RDH14, SUCO, TMOD3, TNFAIP2, TNFSF9,
MACF1, BASP1, TLE4, LHFPL6, CCL4, NEMP1, SSTR2, DDX60L, SH3GLB1, PLCL1, STAT4, CGAS, LRRC32, PNRC2, ATXN7L1, DYRK1A, GTPBP1, TNIP3, LRP11, DCTN4, TMEM64, CRK, OCRL, BOD1, RYBP,
SMAD1, PFKP, CFHR3, SWT1, RIPK1, HS3ST3B1, SSB, CDC73, EFNA1, UST, SNW1, RAP2C, ZNF12, MACO1, COL5A3, ECPAS, CYLD, ITPKC, CR1L, EXOC5, SOCS3, RND1, DNAJC6, OSBP, MFAP1

Transcription factor: ZNF189 (zinc finger protein 189)
